Gene list: mismatch repair
Organism: Homo sapiens
Source: Harmonizome dataset GO Biological Process Annotations 2023
Set type: biological process
Association: gene-biological process associations from curated gene annotations
Measurement: association by literature curation
A system for the correction of errors in which an incorrect base, which cannot form hydrogen bonds with the corresponding base in the parent strand, is incorporated into the daughter strand. The mismatch repair system promotes genomic fidelity by repairing base-base mismatches, insertion-deletion loops and heterologies generated during DNA replication and recombination. (Gene Ontology, GO_0006298)
Link: http://amigo.geneontology.org/amigo/term/GO_0006298

Genes (26):
- TREX1 (three prime repair exonuclease 1)
- SETD2 (SET domain containing 2, histone lysine methyltransferase)
- EXO1 (exonuclease 1)
- ABL1 (ABL proto-oncogene 1, non-receptor tyrosine kinase)
- MSH3 (mutS homolog 3)
- RPA1 (replication protein A1)
- RNASEH2A (ribonuclease H2 subunit A)
- MSH6 (mutS homolog 6)
- MCM9 (minichromosome maintenance 9 homologous recombination repair factor)
- RNASEH2C (ribonuclease H2 subunit C)
- LIG1 (DNA ligase 1)
- PMS1 (PMS1 homolog 1, mismatch repair system component)
- PCNA (proliferating cell nuclear antigen)
- MSH2 (mutS homolog 2)
- POLD3 (DNA polymerase delta 3, accessory subunit)
- RNASEH2B (ribonuclease H2 subunit B)
- PMS2 (PMS1 homolog 2, mismatch repair system component)
- MLH3 (mutL homolog 3)
- MUTYH (mutY DNA glycosylase)
- TDG (thymine DNA glycosylase)
- MLH1 (mutL homolog 1)
- RPA2 (replication protein A2)
- RPA3 (replication protein A3)
- XPC (XPC complex subunit, DNA damage recognition and repair factor)
- MCM8 (minichromosome maintenance 8 homologous recombination repair factor)
- TP73 (tumor protein p73)
